Organism: Macaca mulatta
Source: Gene Ontology annotations
Aspect: biological process
Evidence codes: IEA electronic annotation

Genes annotated directly (1):
- PKD2L1 (polycystin 2 like 1, transient receptor potential cation channel): involved in, IEA

GO term: detection of chemical stimulus involved in sensory perception of sour taste
The series of events required for a sour taste stimulus to be received and converted to a molecular signal.
Identifier: GO:0001581
Synonyms: perception of sour taste, detection of chemical stimulus; perception of sour taste, sensory transduction of chemical stimulus; sensory detection of chemical stimulus during perception of sour taste; sensory detection of sour taste; sensory transduction of chemical stimulus during perception of sour taste; sensory transduction of sour taste
Parent terms: is a detection of chemical stimulus involved in sensory perception of taste; part of sensory perception of sour taste
